Organism: Homo sapiens
Source: Enrichr library Rummagene kinases
Set type: gene sets mined from supplementary tables of open-access papers
Resource: https://rummagene.com/

Genes (25):
- ANKIB1 (ankyrin repeat and IBR domain containing 1)
- ATPAF1 (ATP synthase mitochondrial F1 complex assembly factor 1)
- BICRAL (BICRA like chromatin remodeling complex associated protein)
- COX5A (cytochrome c oxidase subunit 5A)
- FAAH (fatty acid amide hydrolase)
- KCTD20 (potassium channel tetramerization domain containing 20)
- LURAP1 (leucine rich adaptor protein 1)
- MAST2 (microtubule associated serine/threonine kinase 2)
- MPI (mannose phosphate isomerase)
- MRPL47 (mitochondrial ribosomal protein L47)
- MTCH1 (mitochondrial carrier 1)
- NASP (nuclear autoantigenic sperm protein)
- PEX1 (peroxisomal biogenesis factor 1)
- PI16 (peptidase inhibitor 16)
- PIK3C2B (phosphatidylinositol-4-phosphate 3-kinase catalytic subunit type 2 beta)
- PKDCC (protein kinase domain containing, cytoplasmic)
- POMGNT1 (protein O-linked mannose N-acetylglucosaminyltransferase 1 (beta 1,2-))
- PPP1R15B (protein phosphatase 1 regulatory subunit 15B)
- PPP2R5A (protein phosphatase 2 regulatory subunit B'alpha)
- SCAMP2 (secretory carrier membrane protein 2)
- SLC30A1 (solute carrier family 30 member 1)
- STK38 (serine/threonine kinase 38)
- TFPI2 (tissue factor pathway inhibitor 2)
- TMEM69 (transmembrane protein 69)
- UBR2 (ubiquitin protein ligase E3 component n-recognin 2)

Gene list: PMC4348661-srep08748-s1.pdf-177-FGR FGR
Study: PMC4348661
